Gene list: SAOS2 BONE TenPx33
Species: Homo sapiens
Database: Enrichr library CCLE Proteomics 2020
Set type: proteins with high abundance in a cell line or tissue by mass spectrometry
Resource: https://portals.broadinstitute.org/ccle

Genes (846):
AASS, ABCD3, ABHD10, ABHD12, ABHD14A, ACAA2, ACADM, ACOT13, ACOT2, ACTA2, ACTB, ACTL6A, ACTR5, ADAM12, ADAM15, ADCY3, ADCY7, ADGRA3, ADGRL1, ADNP, AGPAT4, AHDC1, AK4, AKAP1, AKAP5,
AKAP6, AKAP7, ALDH1B1, ALDH1L2, ALDH2, ALPL, ALX4, ALYREF, AMER1, ANGEL2, ANGPTL2, ANKEF1, ANKLE2, ANKRD26, ANO2, ANOS1, ANXA13, APMAP, APOC3, ARG2, ARHGAP21, ARHGAP23, ARHGAP31, ARHGAP6, ARID1A,
ARID1B, ARL10, ARL6IP6, ARMCX4, ARNT2, ARX, ASH1L, ASTE1, ASXL3, ATAD2, ATAD3A, ATAD3B, ATAD3C, ATF7IP2, ATG9A, ATP23, ATP8B2, ATPSCKMT, ATXN1, AXL, B2M, B3GALNT1, B3GLCT, BACE1, BAG2,
BAP1, BAZ1A, BCAN, BCKDHB, BCOR, BICRA, BMAL1, BMERB1, BMP1, BMP4, BNC2, BOC, BPTF, BRCA2, BRCC3, BRD8, BRIP1, BRWD1, BSG, BTN2A1, BTN3A2, BTN3A3, C14orf93, C1orf53, C2CD2,
C2orf42, C4BPA, C6orf89, CA3, CABLES2, CACNA1C, CALHM5, CALR, CALU, CAPN6, CARD9, CASK, CBX4, CBX8, CCDC134, CCDC14, CCDC167, CCDC71L, CCDC85C, CCN1, CD320, CD81, CD86, CD99, CDC42EP1,
CDC6, CDC7, CDCA8, CDH11, CDK2AP1, CDR2, CDSN, CDYL, CDYL2, CEBPB, CENPF, CENPK, CENPO, CENPP, CENPQ, CENPT, CENPU, CEP135, CEP152, CEP295, CEP63, CEP72, CERCAM, CFAP45, CFI,
CFLAR, CGB2, CGNL1, CGREF1, CGRRF1, CHD4, CHD5, CHD6, CHERP, CKAP2L, CKAP4, CLGN, CLMP, CLSTN1, CMC4, CNKSR3, CNN1, CNOT8, CNPY2, CNPY4, COCH, COL11A1, COL1A1, COL5A1, COL5A2,
COL6A1, COL6A2, COL6A6, COL7A1, COLGALT1, COLGALT2, COX11, CRB2, CREB3L1, CRELD1, CRELD2, CRISPLD2, CRLF1, CRTAP, CRYBG1, CSRP2, CTDSP2, CUX1, CYB5D2, CYP11A1, CYP51A1, CYTL1, DAB1, DAPK1, DBT,
DCBLD1, DCHS1, DDX39B, DERL1, DGKK, DGUOK, DHDDS, DHRS1, DHRS4, DHRS4L1, DIABLO, DIPK2A, DLX3, DLX6, DNAJC25, DNAJC3, DNLZ, DOLPP1, DOT1L, DPF2, DSE, DTNA, DVL1, DYSF, DZIP3,
EBF1, ECE1, ECI2, EED, EHMT1, ELF2, ELL2, ELMOD2, ELOF1, EMC10, EMD, EMILIN1, EMILIN2, ENDOG, EP400P1, EPB41L4B, EPC2, EPHA5, EPHB2, ERICH5, ERLEC1, ERP44, ETFDH, EXOG, EXTL2,
EZH1, EZH2, F10, F9, FAHD2A, FAM162A, FAM171A1, FAM219A, FAM234B, FAM241A, FAM76A, FAT1, FAT4, FBXO11, FER1L5, FGFR2, FKBP7, FLT3, FLYWCH1, FMR1, FOSL2, FOXD3, FOXP2, FSTL3, FXR2,
FYN, FZD1, FZR1, GAL3ST2, GALC, GALNS, GAR1, GATAD1, GATB, GATC, GFAP, GGT7, GJA1, GLMP, GMEB1, GNB1, GNB2, GNB3, GNB4, GNG5, GON4L, GPC1, GPX8, GREM1, GRSF1,
GTF3C3, GTF3C6, GUF1, GUSB, GYPA, H3C15, HAPLN1, HAPLN3, HAUS5, HAX1, HCFC2, HEMK1, HERC3, HIVEP1, HMGCR, HMGN4, HNRNPH3, HNRNPLL, HNRNPR, HNRNPUL1, HNRNPUL2, HOMEZ, HOXA10, HOXA11, HOXC4,
HOXD13, HS2ST1, HSD17B10, HSP90B1, HSPA13, HSPB7, HYCC1, ICMT, IFI27L2, IFITM2, IFNAR1, IGF1R, IGF2, IGSF8, IL17RC, ILDR2, INA, INO80E, IRX3, ITGA1, ITGA11, ITGA5, ITIH3, JAG2, JOSD1,
JRKL, KANK2, KAT14, KCNMA1, KCTD13, KCTD18, KDM4D, KDM6A, KIF18A, KIF18B, KIF20B, KIF22, KIF24, KIFC1, KIT, KLF1, KLF10, KMT2A, KMT2C, KMT2E, KTN1, KXD1, L2HGDH, LAT, LIMS2,
LIN7C, LIPG, LIX1L, LMAN1, LMAN2, LMLN, LRIG2, LRP1, LRP11, LRR1, LRRC1, LRRC15, LRRC17, LRRC25, LRRC32, LRTM3, LRWD1, LSM10, LSS, LUM, LUZP1, LYSMD3, LZTS2, MACO1, MAD2L2,
MAGED4, MAST2, MATR3, MBIP, MCUB, MCUR1, MDC1, ME3, MECP2, MEFV, MFF, MIA3, MIB2, MICA, MIER1, MIER2, MIGA1, MMP10, MMUT, MOB4, MON1A, MORC2, MPEG1, MPIG6B, MPP2,
MPV17L2, MRAS, MRC2, MTA1, MTA2, MTA3, MTERF2, MTF2, MTHFD2, MTNAP1, MTRF1, MTUS2, MXRA7, MXRA8, MYDGF, MYH7B, MYLK, NABP1, NCAPH2, NCF2, NDC1, NDST2, NDUFA13, NDUFB1, NDUFB11,
NDUFB2, NECTIN3, NEFM, NENF, NEU1, NEXN, NFE2L1, NFIC, NFRKB, NFU1, NHERF2, NIN, NIPSNAP3A, NIPSNAP3B, NKX2-1, NMNAT1, NOMO1, NOMO2, NOTUM, NPR1, NPTX2, NR1H2, NR2C2, NRM, NRP1,
NSD2, NTM, NTNG1, NUDT21, NUP153, NUP54, NUS1, OCA2, OGFOD3, OIP5, OLFML2B, OSBPL5, OTX2, OXCT1, P3H1, P3H4, P4HA1, P4HA2, P4HB, P4HTM, PABPN1, PALLD, PANX2, PAPLN, PARD3,
PARP2, PASD1, PBXIP1, PCDH20, PCDHB5, PCDHGB1, PCGF1, PCK2, PCNT, PCOLCE, PCSK1N, PDIA5, PDIA6, PDLIM3, PDLIM4, PEAK1, PER3, PGAM5, PGAP1, PGRMC2, PHC1, PHF2, PHF20L1, PHKA2, PIAS3,
PIGK, PIGS, PIGU, PIK3R6, PIWIL1, PLA2G12B, PLA2G2D, PLAUR, PLCH1, PLD6, PLEKHA8, PLEKHM2, PLOD1, PLOD2, PLOD3, PNMA8A, PNPLA8, POC1A, POC1B, PODXL2, POFUT1, POFUT2, POFUT4, POGZ, POLDIP3,
POLR2D, POMGNT2, POMK, POMT1, PON2, POTEF, POTEI, PPDPF, PPIC, PPM1D, PPM1K, PPP1R13B, PPP1R15A, PPP4R4, PRADC1, PRC1, PRDM1, PRDM15, PRDM2, PRDX4, PREPL, PRKAR2A, PRKCA, PRKCE, PRKCSH,
PRR11, PRR12, PRRX2, PRSS57, PTBP2, PTBP3, PTK7, PTPRU, PUF60, PXMP2, QRSL1, RAB11FIP5, RAB13, RAB21, RAB23, RAB33B, RAB6C, RABL3, RAD21, RAP2A, RBBP4, RBFOX2, RBM11, RBM20, RBM23,
RBMX, RBMXL1, RBMXL2, RBMXL3, RBP4, RCC1, REEP1, RETN, REV1, RFC1, RGL3, RGP1, RIOX1, RMI1, RNF157, RNF19A, RNFT2, ROR2, RP2, RPGR, RPN1, RRAS, RUNX2, RUSC1, SALL1,
SAMD11, SATB2, SAXO6, SAYSD1, SCAF1, SCAF8, SCARF2, SCNN1A, SCP2, SDF4, SELENOI, SELENOT, SEMA3B, SEMA4F, SENP1, SERAC1, SERF1A, SERPIND1, SETD2, SETD5, SF3B5, SFSWAP, SGCB, SGCE, SGO1,
SGO2, SHCBP1, SIL1, SIN3B, SIPA1L1, SLC16A4, SLC25A13, SLC25A25, SLC25A28, SLC25A29, SLC26A6, SLC35A3, SLC38A10, SLC41A3, SLC4A7, SLC66A3, SLC8A1, SLIT3, SLITRK4, SMARCB1, SMARCC1, SMARCC2, SMARCD3, SMC1A, SMIM20,
SMOC2, SMOX, SNRPF, SNX19, SNX7, SOD3, SP140, SP140L, SPANXA1, SPANXB1, SPANXC, SPATA2, SPCS2, SPEG, SPIN1, SPIN2B, SPIN3, SPTB, SPTLC3, SQLE, SRPX, SS18L1, SSR4, SSX2, SSX5,
STARD7, STEAP3, STIM2, STK11IP, STRA13, STRADA, STX12, STX2, SUGP2, SULT1E1, SUN2, SUV39H1, SUV39H2, SYBU, SYNE1, SYNM, SYNPO2, TACO1, TADA2A, TAF2, TAF4, TANC2, TANGO2, TASOR2, TATDN2,
TBX2, TCAF2, TCF7, TEAD3, TENM2, TESMIN, TEX15, TGFB1, TGFB3, TGOLN2, THEMIS, THY1, TIMCC, TLCD4, TLE4, TMC1, TMED5, TMEM119, TMEM160, TMEM167B, TMEM201, TMEM222, TMEM26, TMEM38B, TMLHE,
TMUB1, TMX1, TMX3, TNK2, TOGARAM1, TOP1MT, TOPBP1, TOR1A, TOR1B, TOR3A, TPM2, TPST1, TRAK1, TRAM2, TRIL, TRPS1, TSPAN15, TUB, TUSC3, TXNDC12, TXNDC16, TXNDC5, TXNL4A, UBE2J2, UBXN11,
UGGT2, ULBP2, UQCRH, VAMP5, VCF1, VEGFC, VKORC1, VNN1, VSIG10L, WDR76, WDR87, WHAMM, WHR1, WIZ, WNT11, XXYLT1, YEATS2, ZBTB1, ZBTB17, ZBTB21, ZBTB43, ZC3H12D, ZC4H2, ZDHHC16, ZDHHC18,
ZFHX4, ZFPM2, ZFYVE9, ZHX1, ZHX3, ZKSCAN4, ZMYND8, ZNF280C, ZNF280D, ZNF281, ZNF292, ZNF3, ZNF302, ZNF318, ZNF324, ZNF326, ZNF337, ZNF354A, ZNF362, ZNF394, ZNF436, ZNF462, ZNF512B, ZNF521, ZNF548,
ZNF611, ZNF627, ZNF639, ZNF652, ZNF655, ZNF667, ZNF672, ZNF687, ZNF697, ZNF710, ZNF777, ZNF800, ZNF808, ZNF827, ZNF865, ZRANB3, ZRSR2, ZSCAN25, ZSCAN26, ZSCAN9, ZZZ3
